# lipid binding

Organism: Candida tropicalis MYA-3404
Source: Gene Ontology annotations
Aspect: molecular function
Evidence codes: IEA electronic annotation

Binding to a lipid.

Genes annotated directly: enables, IEA (5):
CTRG_01690 CTRG_03523 RVS161 RVS162 RVS167

Further genes annotated to more specific terms (31):
- AGE1 (Age1p)
- BEM3 (Bem3p)
- BOI2 (Boi2p)
- CBP1 (Cbp1p)
- CDC24 (Rho family guanine nucleotide exchange factor)
- CHO1 (CDP-diacylglycerol-serine O-phosphatidyltransferase)
- CLA4 (serine/threonine protein kinase)
- CTRG_00088 (uncharacterized protein)
- CTRG_02171 (uncharacterized protein)
- CTRG_02393 (uncharacterized protein)
- CTRG_02606 (pleiotropic drug resistance family ABC transporter)
- CTRG_03455 (uncharacterized protein)
- CTRG_03734 (uncharacterized protein)
- CTRG_04036 (uncharacterized protein)
- CTRG_04562 (uncharacterized protein)
- CTRG_05446 (uncharacterized protein)
- CTRG_05464 (uncharacterized protein)
- CTRG_06149 (uncharacterized protein)
- CTRG_06225 (Arf family guanine nucleotide exchange factor)
- EBP1 (Ebp1p)
- GIN4 (protein kinase)
- HET1 (Het1p)
- INT1 (Int1p)
- OSH3 (oxysterol-binding protein related protein)
- PLD1 (phospholipase D)
- POX18 (Pox18p)
- SLA2 (Sla2p)
- SLM2 (phosphatidylinositol 4,5-bisphosphate-binding protein)
- TUS1 (Rho family guanine nucleotide exchange factor)
- UGT51C1 (Ugt51c1p)
- VPS36 (ESCRT-II subunit protein)

Identifier: GO:0008289
Parent terms: is a binding
Child terms with annotated genes: steroid binding (5); phospholipid binding (23); diacylglycerol binding (1); glycolipid binding (1); fatty acid derivative binding (1)
